Formation of the polybromo-BAF (pBAF) complex
Rattus norvegicus, Reactome, Enrichment Map gene sets

Identifier: 10187241
Note: members projected from human orthologs

Genes (16):
Pbrm1 Smarca4 Smarca2 Bcl7b Actl6a Smarcb1 Smarcd3 Smarcd2 Bcl7a Smarce1 Phf10 Smarcc1 Actb Smarcc2 Brd7 Smarcd1
